Organism: Homo sapiens
Source: CellMarker 2.0
Tissue: Embryo
Condition: normal

Marker genes (105):
- BASP1 (brain abundant membrane attached signal protein 1): single-cell sequencing (PMID 27062923)
- SLC7A5 (solute carrier family 7 member 5): single-cell sequencing (PMID 27062923)
- GM2A (ganglioside GM2 activator): single-cell sequencing (PMID 27062923)
- CD24 (CD24 molecule): single-cell sequencing (PMID 27062923)
- RFLNB (refilin B): reported as FAM101B; single-cell sequencing (PMID 27062923)
- TSPAN15 (tetraspanin 15): single-cell sequencing (PMID 27062923)
- S100A6 (S100 calcium binding protein A6): single-cell sequencing (PMID 27062923)
- C4BPB (complement component 4 binding protein beta): single-cell sequencing (PMID 27062923)
- TAGLN2 (transgelin 2): single-cell sequencing (PMID 27062923)
- PIP5K1B (phosphatidylinositol-4-phosphate 5-kinase type 1 beta): single-cell sequencing (PMID 27062923)
- FABP3 (fatty acid binding protein 3): single-cell sequencing (PMID 27062923)
- LRRFIP1 (LRR binding FLII interacting protein 1): single-cell sequencing (PMID 27062923)
- CYP26A1 (cytochrome P450 family 26 subfamily A member 1): single-cell sequencing (PMID 27062923)
- FBXL18 (F-box and leucine rich repeat protein 18): single-cell sequencing (PMID 27062923)
- TMEM106C (transmembrane protein 106C): single-cell sequencing (PMID 27062923)
- CAST (calpastatin): single-cell sequencing (PMID 27062923)
- IFT25 (intraflagellar transport 25): single-cell sequencing (PMID 27062923)
- HIP1 (huntingtin interacting protein 1): single-cell sequencing (PMID 27062923)
- ATP6V1B1 (ATPase H+ transporting V1 subunit B1): single-cell sequencing (PMID 27062923)
- OLFML1 (olfactomedin like 1): single-cell sequencing (PMID 27062923)
- ALPP (alkaline phosphatase, placental): single-cell sequencing (PMID 27062923)
- ATP8B1 (ATPase phospholipid transporting 8B1): single-cell sequencing (PMID 27062923)
- GREB1L (GREB1 like retinoic acid receptor coactivator): single-cell sequencing (PMID 27062923)
- ACTN1 (actinin alpha 1): single-cell sequencing (PMID 27062923)
- S100A16 (S100 calcium binding protein A16): single-cell sequencing (PMID 27062923)
- CDX2 (caudal type homeobox 2): experiment (PMID 30692544, 33206048)
- GALNT10 (polypeptide N-acetylgalactosaminyltransferase 10): single-cell sequencing (PMID 27062923)
- WNT7A (Wnt family member 7A): single-cell sequencing (PMID 27062923)
- TACSTD2 (tumor associated calcium signal transducer 2): single-cell sequencing (PMID 27062923)
- GCM3: experiment (PMID 33198783)
- CLDN10 (claudin 10): single-cell sequencing (PMID 27062923)
- SLC7A2 (solute carrier family 7 member 2): single-cell sequencing (PMID 27062923)
- FOLR1 (folate receptor alpha): single-cell sequencing (PMID 27062923)
- ADAM15 (ADAM metallopeptidase domain 15): single-cell sequencing (PMID 27062923)
- CLDN3 (claudin 3): single-cell sequencing (PMID 27062923)
- ATP6V0A4 (ATPase H+ transporting V0 subunit a4): single-cell sequencing (PMID 27062923)
- SYBU (syntabulin): single-cell sequencing (PMID 27062923)
- TFAP2C (transcription factor AP-2 gamma): experiment (PMID 33731924)
- PTGES (prostaglandin E synthase): experiment (PMID 31596842); single-cell sequencing (PMID 27062923)
- ANXA6 (annexin A6): single-cell sequencing (PMID 27062923)
- ARHGAP23 (Rho GTPase activating protein 23): single-cell sequencing (PMID 27062923)
- SLC28A3 (solute carrier family 28 member 3): single-cell sequencing (PMID 27062923)
- LAD1 (ladinin 1): single-cell sequencing (PMID 27062923)
- PLAC8 (placenta associated 8): single-cell sequencing (PMID 27062923)
- TMEM171 (transmembrane protein 171): single-cell sequencing (PMID 27062923)
- TMPRSS2 (transmembrane serine protease 2): single-cell sequencing (PMID 27062923)
- ABCG2 (ATP binding cassette subfamily G member 2 (JR blood group)): single-cell sequencing (PMID 27062923)
- DAB2 (DAB adaptor protein 2): experiment (PMID 31596842); single-cell sequencing (PMID 27062923)
- ARHGEF26 (Rho guanine nucleotide exchange factor 26): single-cell sequencing (PMID 27062923)
- SLC19A3 (solute carrier family 19 member 3): single-cell sequencing (PMID 27062923)
- ADK (adenosine kinase): single-cell sequencing (PMID 27062923)
- VAMP8 (vesicle associated membrane protein 8): single-cell sequencing (PMID 27062923)
- EMP2 (epithelial membrane protein 2): single-cell sequencing (PMID 27062923)
- PWWP2B (PWWP domain containing 2B): single-cell sequencing (PMID 27062923)
- KRT19 (keratin 19): experiment (PMID 31596842); single-cell sequencing (PMID 27062923)
- MYC (MYC proto-oncogene, bHLH transcription factor): single-cell sequencing (PMID 27062923)
- SLC7A4 (solute carrier family 7 member 4): single-cell sequencing (PMID 27062923)
- SUN3 (Sad1 and UNC84 domain containing 3): single-cell sequencing (PMID 27062923)
- TET2 (tet methylcytosine dioxygenase 2): single-cell sequencing (PMID 27062923)
- SH3GL3 (SH3 domain containing GRB2 like 3, endophilin A3): single-cell sequencing (PMID 27062923)
- PPME1 (protein phosphatase methylesterase 1): single-cell sequencing (PMID 27062923)
- ELOVL6 (ELOVL fatty acid elongase 6): single-cell sequencing (PMID 27062923)
- LRP2 (LDL receptor related protein 2): single-cell sequencing (PMID 27062923)
- FASN (fatty acid synthase): single-cell sequencing (PMID 27062923)
- KRT7 (keratin 7): reported as CK7; experiment (PMID 33731924)
- PDLIM1 (PDZ and LIM domain 1): single-cell sequencing (PMID 27062923)
- OSBPL6 (oxysterol binding protein like 6): single-cell sequencing (PMID 27062923)
- JDP2 (Jun dimerization protein 2): single-cell sequencing (PMID 27062923)
- GATA2 (GATA binding protein 2): experiment (PMID 31596842, 33731924); single-cell sequencing (PMID 27062923)
- MYOF (myoferlin): single-cell sequencing (PMID 27062923)
- CD53 (CD53 molecule): single-cell sequencing (PMID 27062923)
- SLC34A2 (solute carrier family 34 member 2): single-cell sequencing (PMID 27062923)
- GATA3 (GATA binding protein 3): experiment (PMID 30692544, 31435013, 31596842, 33731924); single-cell sequencing (PMID 27062923)
- LARGE2 (LARGE xylosyl- and glucuronyltransferase 2): reported as GYLTL1B; single-cell sequencing (PMID 27062923)
- ENPEP (glutamyl aminopeptidase): single-cell sequencing (PMID 27062923)
- TEAD1 (TEA domain transcription factor 1): single-cell sequencing (PMID 27062923)
- FRMD4B (FERM domain containing 4B): single-cell sequencing (PMID 27062923)
- CLDN4 (claudin 4): single-cell sequencing (PMID 27062923)
- NPC2 (NPC intracellular cholesterol transporter 2): single-cell sequencing (PMID 27062923)
- EFNA1 (ephrin A1): single-cell sequencing (PMID 27062923)
- KRT18 (keratin 18): experiment (PMID 31596842); single-cell sequencing (PMID 27062923)
- CITED4 (Cbp/p300 interacting transactivator with ED-rich tail 4): single-cell sequencing (PMID 27062923)
- TGFBR3 (transforming growth factor beta receptor 3): experiment (PMID 31596842); single-cell sequencing (PMID 27062923)
- PPT1 (palmitoyl-protein thioesterase 1): single-cell sequencing (PMID 27062923)
- GLIPR2 (GLI pathogenesis related 2): single-cell sequencing (PMID 27062923)
- DNAJC6 (DnaJ heat shock protein family (Hsp40) member C6): single-cell sequencing (PMID 27062923)
- GRHL2 (grainyhead like transcription factor 2): single-cell sequencing (PMID 27062923)
- MYL11 (myosin light chain 11): single-cell sequencing (PMID 27062923)
- FHL2 (four and a half LIM domains 2): single-cell sequencing (PMID 27062923)
- CDH1 (cadherin 1): experiment (PMID 33731924)
- GAB2 (GRB2 associated binding protein 2): single-cell sequencing (PMID 27062923)
- PALLD (palladin, cytoskeletal associated protein): single-cell sequencing (PMID 27062923)
- GPRC5A (G protein-coupled receptor class C group 5 member A): single-cell sequencing (PMID 27062923)
- MYO6 (myosin VI): single-cell sequencing (PMID 27062923)
- PRSS8 (serine protease 8): single-cell sequencing (PMID 27062923)
- PDGFA (platelet derived growth factor subunit A): experiment (PMID 31596842); single-cell sequencing (PMID 27062923)
- NIM1K (NIM1 serine/threonine protein kinase): single-cell sequencing (PMID 27062923)
- TCF7L1 (transcription factor 7 like 1): single-cell sequencing (PMID 27062923)
- TFRC (transferrin receptor): single-cell sequencing (PMID 27062923)
- KRT8 (keratin 8): experiment (PMID 31596842); single-cell sequencing (PMID 27062923)
- MYCT1 (MYC target 1): single-cell sequencing (PMID 27062923)
- ANKRD6 (ankyrin repeat domain 6): single-cell sequencing (PMID 27062923)
- RAB25 (RAB25, member RAS oncogene family): single-cell sequencing (PMID 27062923)
- SLC12A3 (solute carrier family 12 member 3): single-cell sequencing (PMID 27062923)
- TMPRSS13 (transmembrane serine protease 13): single-cell sequencing (PMID 27062923)

Cell type: Trophectoderm cell, Embryo
Cell Ontology: CL:0002217
Papers: Single-Cell RNA-Seq Reveals Lineage and X Chromosome Dynamics in Human Preimplantation Embryos. Cell 2016 (PMID 27062923) | Deconvolution of single-cell multi-omics layers reveals regulatory heterogeneity. Nature communications 2019 (PMID 30692544) | Reconstituting the transcriptome and DNA methylome landscapes of human implantation. Nature 2019 (PMID 31435013) | Single-cell RNA sequencing reveals regulatory mechanism for trophoblast cell-fate divergence in human peri-implantation conceptuses. PLoS biology 2019 (PMID 31596842) | A DNA methylation state transition model reveals the programmed epigenetic heterogeneity in human pre-implantation embryos. Genome biology 2020 (PMID 33198783) | High-resolution transcriptional and morphogenetic profiling of cells from micropatterned human ESC gastruloid cultures. eLife 2020 (PMID 33206048) | Blastocyst-like structures generated from human pluripotent stem cells. Nature 2021 (PMID 33731924)
